Gene set: SMX3
Organism: Saccharomyces cerevisiae
Source: YeastEnrichr library PPI Hubs BioGRID 2018
Set type: interaction partners of the named gene

Genes (60):
AAR2, BRR1, BRR2, CBC2, CCR4, CEF1, CLF1, CMR1, CNL1, CUS1, CWC2, CWC21, DHH1, DIB1, ECM2, EST1, HEK2, HSH155, LEA1, LSM1, LSM3, LUC7, MPT5, MSL1, MUD1,
NAB2, NAM8, PRP19, PRP2, PRP3, PRP31, PRP39, PRP4, PRP40, PRP42, PRP43, PRP46, PRP6, PRP8, PRP9, RSE1, SLF1, SMB1, SMD1, SMD2, SMD3, SME1, SMX3, SNP1, SNT309,
SNU114, SNU56, SNU66, SNU71, SPP382, SRO9, STO1, TEM1, TOM1, YJR084W
